Organism: Mus musculus
Source: MSigDB 2026.2.Mm, tumour phenotype ontology

Members (6):
Apc, Htatip2, Mlh1, Pole, Smurf2, Ssbp2

Gene list: MPT_INCREASED_SMALL_INTESTINE_ADENOCARCINOMA_INCIDENCE
higher than normal incidence of a malignant neoplasm of epithelial cells in the small intestine
Exact source: MP:0009309
